GPATCH2
Homo sapiens, Harmonizome dataset Pathway Commons Protein-Protein Interactions

G patch domain containing 2.  (NCBI Entrez Gene Database, 55105)

Link: http://www.ncbi.nlm.nih.gov/gene/55105
Set type: interacting protein
Association: protein-protein associations from low-throughput or high-throughput protein-protein interaction data
Measurement: association by data aggregation

Genes (62):
- RING1 (ring finger protein 1)
- CSNK2A2 (casein kinase 2 alpha 2)
- PIP4K2B (phosphatidylinositol-5-phosphate 4-kinase type 2 beta)
- CDC5L (cell division cycle 5 like)
- HNF1A (HNF1 homeobox A)
- YAF2 (YY1 associated factor 2)
- ZNF687 (zinc finger protein 687)
- DEK (DEK proto-oncogene)
- PCGF3 (polycomb group ring finger 3)
- PRPF19 (pre-mRNA processing factor 19)
- NKAP (NFKB activating protein)
- COIL (coilin)
- BCR (BCR activator of RhoGEF and GTPase)
- BRD2 (bromodomain containing 2)
- PRRC2C (proline rich coiled-coil 2C)
- AUTS2 (activator of transcription and developmental regulator AUTS2)
- SRRM1 (serine and arginine repetitive matrix 1)
- ARK2N (arkadia (RNF111) N-terminal like PKA signaling regulator 2N)
- TCOF1 (treacle ribosome biogenesis factor 1)
- PLRG1 (pleiotropic regulator 1)
- PIP4K2C (phosphatidylinositol-5-phosphate 4-kinase type 2 gamma)
- PCGF5 (polycomb group ring finger 5)
- CDK11B (cyclin dependent kinase 11B)
- EIF3J (eukaryotic translation initiation factor 3 subunit J)
- PPP1CA (protein phosphatase 1 catalytic subunit alpha)
- RRP1B (ribosomal RNA processing 1B)
- WDR5 (WD repeat domain 5)
- SAP18 (Sin3A associated protein 18)
- HADHB (hydroxyacyl-CoA dehydrogenase trifunctional multienzyme complex subunit beta)
- CSNK2B (casein kinase 2 beta)
- SDC2 (syndecan 2)
- RNF2 (ring finger protein 2)
- RNF111 (ring finger protein 111)
- SDAD1 (SDA1 domain containing 1)
- PIP4K2A (phosphatidylinositol-5-phosphate 4-kinase type 2 alpha)
- DCAF7 (DDB1 and CUL4 associated factor 7)
- CCDC59 (coiled-coil domain containing 59)
- RYBP (RING1 and YY1 binding protein)
- FBRS (fibrosin)
- HIRIP3 (HIRA interacting protein 3)
- PNN (pinin, desmosome associated protein)
- PRMT1 (protein arginine methyltransferase 1)
- CSNK2A1 (casein kinase 2 alpha 1)
- CCNL1 (cyclin L1)
- FBRSL1 (fibrosin like 1)
- CDK11A (cyclin dependent kinase 11A)
- EFCAB14 (EF-hand calcium binding domain 14)
- EIF3B (eukaryotic translation initiation factor 3 subunit B)
- NOLC1 (nucleolar and coiled-body phosphoprotein 1)
- ZC3H18 (zinc finger CCCH-type containing 18)
- SAP30BP (SAP30 binding protein)
- HADHA (hydroxyacyl-CoA dehydrogenase trifunctional multienzyme complex subunit alpha)
- CCNL2 (cyclin L2)
- HAGHL (hydroxyacylglutathione hydrolase like)
- NKAPD1 (NKAP domain containing 1)
- NRP1 (neuropilin 1)
- THRAP3 (thyroid hormone receptor associated protein 3)
- BCAS2 (BCAS2 pre-mRNA processing factor)
- GPC4 (glypican 4)
- GTPBP4 (GTP binding protein 4)
- SQSTM1 (sequestosome 1)
- KMT2A (lysine methyltransferase 2A)
